Organism: Homo sapiens
Source: Harmonizome dataset CCLE Cell Line Gene Expression Profiles
Set type: cell line
Association: gene-cell line associations by differential expression of gene across cell lines
Measurement: gene expression by microarray

High expression (603):
EDARADD, RSAD1, NAT9, RPL38, MGC16275, INTS2, B4GALNT2, GP2, NFASC, RNFT1, ACOD1, SNF8, EMC4, ACADSB, TOMM70, MIF4GD, CALCOCO2, NUP85, GGA3, NHERF1, FXYD3, MRPS7, IL3, MRPL58, SPACA7,
LRRC59, ACACB, COG2, GMNN, GPRC5C, TOB1, IER5, ATP5MC1, MRPL27, OPN5, EPN3, PHB1, PTRH2, SLC25A18, SAR1B, SEC16A, UBE2Z, LOC100652999, CYP4Z2P, KCTD2, ARMC7, SLC38A12, ANKRD40, HID1, PXMP4,
TMEM94, JMJD4, ARV1, TLCD1, MUC5AC, IBA57, IARS2, FDXR, SLC33A2, RAB4A, SLC39A1, TSEN54, C18ORF21, ZNF804B, SPATA20, TAOK1, HOXB7, BRIP1, C17orf58, EPRS1, SERHL2, CDC42SE1, PIP, HEATR6, RPS6KB1,
SAP30BP, ZNF652, ALDH3B2, ASCC3, ZNF57, SLC35B1, ABCC11, CRAT, ARF1, SCCPDH, CALHM4, MIA3, CYP4F8, DEGS1, GUK1, GHR, GRB2, LOC100505918, CCDC47, TRAF4, COL18A1-AS1, TFF1, LOC100507156, F7, BPIFA4P,
TMEM86A, USP32, APPBP2, FMOD, TTC13, XYLT2, PFKFB1, SUMO4, USP3, HOXB2, BMP15, VMA12, ADIPOQ, LINC00051, SLC2A10, LEO1, LYPLAL1, CIB3, LLGL2, NIPAL2, FAM110A, PTPRT, ST6GALNAC2, TMEM62, ABCC12,
XBP1, NVL, PRRC1, KLK3, ZBTB42, GNAT1, CALML5, PEX11A, PDK2, LINC00028, LOC400654, FBXO28, PNPLA5, SHROOM1, SRD5A3, EXOC8, SPHAR, PPP1R9B, RAB27B, GFUS, CASKIN2, SLC25A16, ELAPOR1, TMEM63A, CNIH4,
FSIP1, GUCY2D, FLAD1, APEX2, ATP13A5, INHBB, TTYH2, GPRC6A, PGGT1B, GPR62, LOC100505635, PPM1D, NDUFAF6, TEDDM1, TMEM167A, RRS1, S100A14, MAPK9, LOC100652911, NPHP3-AS1, UBE2Q1, TUBD1, ADRA1A, COX6C, CITED1,
RXFP3, TIMM13, ALAD, SLC39A6, RIOK2, PWWP3B, BPIFB2, LOC151484, GGPS1, IFT20, FAM234B, SLC22A5, REEP5, PEX7, ELOA2, MTFR1, LOC401442, TAF5L, MRPL55, VMP1, ANXA9, CRACR2B, SDR16C5, PKD1L1, TREML4,
TRIM11, RUSC1, UBE2DNL, RECQL5, ERICH6, EGFLAM-AS2, NOXRED1, LOC100505711, CDK7, OR5P2, SNAP47, ST3GAL1, OR8G1, LOC100506354, OR52D1, CCDC160, HS6ST3, GRIN3B, BPNT1, TDRD1, SDC1, XPNPEP3, F12, H2AC15, KRTCAP2,
ADCY2, CLCA2, CARD14, CAPN13, ZSWIM3, SPDEF, ACBD3, PHYHIP, PDZD9, CERS2, MOS, MC2R, C11orf16, TFF3, CREB3L4, IL1RAPL2, RPS14, NUDT9, GPR101, CADPS2, TEKTL1, ADCY5, OR2J3, PLA2G12A, CDR2L,
LINC02873, CYSRT1, H4C8, LOC284865, CRYGA, C1orf21, SAYSD1, CACNG3, TMED3, BOLA1, RNF135, KRT73, TRPV5, AAA1, GDPD1, SEC24A, ODF2L, RIIAD1, SELE, IL38, AGGF1, EYS, ECE2, GUCY1A2, NT5C,
METRN, UCN3, SPRTN, KMO, AR, BLTP2, USP29, HIGD1A, CLN3, ELP2, TTLL6, MCOLN1, CCDC13, LMTK3, NME9, HACL2, FBXL6, RAB3IL1, NEUROD2, SLC9A3, PPFIBP2, TTC9, WASHC5, FAM174A, SCRT1,
LOC100129104, LIPE, SLC25A41, LINC00301, PMVK, LINC02716, KRTAP8-1, ALDH4A1, LOC284294, PANK3, SLC25A19, KRT36, SUPT4H1, COMMD10, ERBB2, UQCRQ, ACSF2, AZIN1, TNP1, IFNA2, TNP2, P2RX2, TRPV6, MS4A5, SMIM5,
POLDIP2, ATP6V0A4, JTB, LOC729173, EXOSC4, GPD1L, KRTAP4-4, GOLGA5, SPTSSB, RHOV, UFSP1, USP6, SYNE4, RND1, GNPAT, PRLR, GPRC5D, ADAMTS15, ISG20L2, DEGS2, SPZ1, STARD3, LTAP1, MRAP, FGF23,
POM121L12, TAAR5, PPP1R3D, ZNF91, CFAP206, JPT1, HSD3B2, HCAR1, C9orf163, LOC100506497, ZFYVE19, PRM3, GRM7, APH1A, TTC12, LINC00304, CEACAM8, H2AC8, YTHDF3, IPO4, CACNG1, MGAT4A, RMDN3, BRS3, MEGF9,
LRRC73, SLC7A13, KCNJ11, DUOXA2, LILRA5, EEF1D, PSEN2, CD164, PRSS54, SCUBE2, CXCR1, TENT5D, GALNT7, SMARCD2, YPEL2, GFRA4, PDCD4, ADAM3A, CHRM4, ZNF213, SURF2, LINC00307, SPRR2G, PEX11B, OR12D2,
SLC7A2, PRODH, KRTAP1-3, FAM182B, SLC12A2, NR2E3, TMEM174, PHF12, PRKG1, CYB561, UNC45B, B4GALNT4, OR1J4, TMEM205, YIPF1, MYEOV, NOCT, LOC100505570, TBCE, PAX4, SULT2B1, MCCC2, SUCLG2, HJV, H2BC5,
TMEM135, SLC11A1, MUC5B, CMAHP, CRIP1, LIMCH1, CD1B, PP14571, TC2N, RSPO1, ADAM5, PLK5, TRIQK, CLDN20, CAMSAP3, BCAS1, RRP15, GRHL1, ETF1, VPS28, PSMD5, RAB2A, PKDREJ, SLC34A3, MAFB,
RGS11, RHBG, MGC15885, ADGRE3, PRXL2A, CGREF1, KRTAP5-9, PHKA1-AS1, PPP1R27, CLCA1, CYP4Z1, VPS37C, SDHC, CRNN, ITIH2, CASQ1, ZMIZ1, GHRHR, LGALS8, GRIN3A, PGAP3, C1QTNF12, TGM6, CATSPERB, MSMB,
NME1, OPRPN, NPAP1, CRYGN, THEM6, RHPN1, KIR2DS4, APOF, FAM47C, OR1D2, RAB3GAP2, KRT78, PPT1, PLEKHF2, RAB25, LOC253573, HOXB4, SYT7, PRR30, DUSP21, RAB3D, KRT2, GAS2L2, LYPD6B, FMO9P,
ITPK1-AS1, LOC100505515, LOC100130964, SLC25A29, C19orf48P, YIF1A, PRDM14, CDC42BPA, KLHL40, H1-7, LINC00612, FAM135B, TMEM277P, HMGB4, METTL21EP, PRB4, ASB16, ARHGEF37, DSCAM-AS1, ADIRF, TJP3, CPT2, GJB4, FH, MIEN1,
EXD1, WDR26, LOC285095, CLBA1, S100A16, ADCK2, ZNF485, C1orf35, ADAM15, LINC00593, NOTCH1, SRARP, FOXH1, NPHS2, DPAGT1, MARCHF5, ATP6V1H, SPEM1, RABGGTB, R3HDM2, PDE8B, ITGB6, SLC22A8, DNASE2B, GLUD2,
PDXDC1, LOC100130856, TMEM150A, GRB7, TRPC7, ATP6V1G1, ACOX2, MOCS3, NECTIN1, HIF3A, GJA4, CCDC159, ARFGEF3, KCNA5, INTS3, RBIS, ITIH6, HNRNPF, UFL1, SYNGR2, TAF7L, TTPA, PAXX, UGT2B15, SLC50A1,
AZGP1, TMEM266, SLC5A6, SCAMP1, CLEC1B, KLK2, BPIFA3, MIDN, SLC27A3, TRAV13-2, IL22RA2, RTN4RL2, TFB2M, RNF148, HMGB3P1, SEBOX, LEP, DAO, EFHD1, ATP6V1B1, LINGO3, MPV17L, SPTLC2, HOXB3, AGR2,
EPHA8, CEACAM7, LMX1A

Low expression (325):
TMUB2 MTRF1 REG1B IFT80 HSPBAP1 TMEM107 COQ10A COX11 ZCCHC17 KIAA2013 SMYD4 ATF2 TMEM60 KPNB1 CDC27 KLHL7 SLC35A5 CCDC14 RBBP8 CCNL1 IQCB1 RNF145 ISY1 KRIT1 ATP1B3
GPATCH8 MTRFR DDHD2 ORC4 COMMD2 RNF2 BAG2 DDX52 DCTN1 CCDC28A NRAS MITD1 BET1 SNRNP27 ZNF148 WASHC3 HP1BP3 CLASP1 ELP5 MSL2 NUP42 KANSL3 SEC22A POLK HLA-A
DNAJB4 CLCN6 DGUOK AGBL5 SPG7 CCDC77 DHX38 YEATS2 MAPRE1 GPALPP1 SIAH2 PKD2 RAB28 NSD2 ATXN1L ASTE1 TXNL4B ATP11B TJAP1 UBR4 DHX36 NFE2L1 NCK1 PABPC1L ARMC8
CBFB MON1B SYNRG GATAD1 LOC100289361 BAZ1B YWHAG ENTPD4 CNEP1R1 RABL3 MMD CFDP1 RPA2 RECQL RBM48 WBP4 GINS4 PDPR NMT1 TFDP2 MBD4 NUP93 PIP4K2B NSUN3 OXSR1
ARL13B PELI1 SLC16A1 ASXL1 CENPK RFXAP KANSL1 TBC1D5 MED28 HPS3 ABHD10 RPS6KA3 CCDC150 SLC38A2 PRKD3 FAM161A SLC25A40 PHACTR4 HOMER1 AKR1B1 DIAPH3 ROCK2 PLEKHM2 REV1 PHTF1
CIAO2B PHF1 CEP152 OSBPL11 ODC1 RP2 DPY19L1 WRAP53 MYL6B KIDINS220 UBXN7 CROCCP2 PSMC3IP CCDC82 CNTRL QTGAL TSC22D2 CCDC18 TRIM28 RAB23 SACS LOC100506325 KIAA1586 EHBP1 POLQ
CWC25 ZBED8 POLR3GL NKIRAS2 NFAT5 LPIN1 TMEM242 TACC3 GNB1 BRCA1 CCHCR1 TXNRD1 SRSF4 DVL2 ANKIB1 TOP3A LRRC19 TMEM39A ACYP1 CTBP1 NFU1 C4orf33 DCAF16 ASB1 DMTF1
GTF2E1 PBX3 WDR5B WDCP PSMD3 NDUFB4 KPNA4 METTL4 ORMDL1 ANKFY1 XRRA1 TOP2A PAFAH1B1 XRN1 RAB2B DNAJC8 SRI BRCA2 AGPS MAP1LC3B ZDHHC18 NSD3 ORC6 TMEM35B EFHB
GABARAPL2 PCGF5 ATR CFAP54 ZSWIM6 AHSA2P KLHL15 IGF2BP2 EXOG SNX11 ZNF624 WDR19 IGF2BP3 RGS2 FAM168B SLC9A6 BICD1 APAF1 GALNT2 TOPBP1 AFG2A CDV3 PM20D2 CASC3 SUPT7L
UBE4B MBNL1 RFWD3 RSRC2 SUPT20H NIT1 XPR1 IFT25 PAK1 LINC00342 ADH5 DNAJC16 MBNL2 METTL16 PSIP1 WASF2 PPM1K NAGLU CIMIP2C AP1S2 ZMYM3 AURKB MFHAS1 RBPJ ACD
ANKRD11 RMP64 DET1 LRRC8C TBC1D19 PPP1R12A ZDHHC8 ARL6IP6 PRIMPOL SLC7A1 DNAJC13 SFR1 LINC00327 JRKL BTBD8 AATF METTL3 NAA40 LOC100505932 CRYGS EMX2 RPA1 CENPBD1P AKAP10 RCBTB2
PSME3IP1 TMEM39B MPLKIP SLC35B4 ULBP1 DARS1 BMAL2 HJURP RBM17 CYB5B BCAP29 ZNF445 CEP63 CHIC2 YWHAE EXOSC8 SAXO6 ARPC1B ARPC5 CRELD1 CIP2A ZNF594 SRRM1 SLC25A36 CENPN
FAABTP HMGCL GTPBP8 SHKBP1 LYN PCNX4 XPO1 UNK FAM193A LRRC58 RSBN1L NDUFAF7 SEM1 MATCAP1 ACAD9 FANCL PLEKHA3 LENG8 ANKRD13C-DT PLEKHM3 ZNF611 ZNF512 ZNF264 ZBED11 PLA2G4C

Gene list: HCC2218
disease: primary ductal carcinoma (Cell Line Ontology, CLO_0003652)
